Apol10b
Mus musculus, miEAA, miRTarBase mature

microRNAs (2):
- mmu-miR-1192
- mmu-miR-495-3p
